Organism: Mus musculus
Source: SMPDB, Enrichment Map gene sets
Note: members projected from human orthologs

Genes (5):
- Agpat1 (1-acylglycerol-3-phosphate O-acyltransferase 1)
- Dgat1 (diacylglycerol O-acyltransferase 1)
- Gpam (glycerol-3-phosphate acyltransferase, mitochondrial)
- Gpd1 (glycerol-3-phosphate dehydrogenase 1 (soluble))
- Lpin1 (lipin 1)

Pathway: De Novo Triacylglycerol Biosynthesis
Identifier: SMP0015896
